Organism: Mus musculus
Source: TargetScan Mouse
Method: predicted from conserved seed matches in 3' UTRs; 8mer sites are usually the strongest, then 7mer-m8 and 7mer-A1

Predicted targets whose best site is 7mer-1a (88):
- Abraxas2 (BRISC complex subunit)
- Adcyap1 (adenylate cyclase activating polypeptide 1)
- Aff3 (AF4/FMR2 family, member 3)
- Agpat3 (1-acylglycerol-3-phosphate O-acyltransferase 3)
- Akap11 (A kinase anchor protein 11)
- Akirin2 (akirin 2)
- Arfgef1 (ARF guanine nucleotide exchange factor 1)
- Atp2b2 (ATPase, Ca++ transporting, plasma membrane 2)
- Baz1a (bromodomain adjacent to zinc finger domain 1A)
- Bbx (bobby sox HMG box containing)
- Ccnd3 (cyclin D3)
- Cdk5rap3 (CDK5 regulatory subunit associated protein 3)
- Cnot2 (CCR4-NOT transcription complex, subunit 2)
- Cnot6l (CCR4-NOT transcription complex, subunit 6-like)
- Cpeb2 (cytoplasmic polyadenylation element binding protein 2)
- Cracd (capping protein inhibiting regulator of actin)
- Cxcl12 (C-X-C motif chemokine ligand 12)
- Dip2c (disco interacting protein 2 homolog C)
- Dlc1 (deleted in liver cancer 1)
- Enah (ENAH actin regulator)
- Fam13a (family with sequence similarity 13, member A)
- Fam222a (family with sequence similarity 222, member A)
- Fam98a (family with sequence similarity 98, member A)
- Faxc (failed axon connections homolog)
- Fermt2 (fermitin family member 2)
- Fgf4 (fibroblast growth factor 4)
- Fyn (Fyn proto-oncogene, Src family tyrosine kinase)
- Gclc (glutamate-cysteine ligase, catalytic subunit)
- Grik2 (glutamate receptor, ionotropic, kainate 2 (beta 2))
- Hadhb (hydroxyacyl-CoA dehydrogenase trifunctional multienzyme complex subunit beta)
- Hectd1 (HECT domain E3 ubiquitin protein ligase 1)
- Ikzf5 (IKAROS family zinc finger 5)
- Iqgap2 (IQ motif containing GTPase activating protein 2)
- Itpkb (inositol 1,4,5-trisphosphate 3-kinase B)
- Katnbl1 (katanin p80 subunit B like 1)
- Kcna2 (potassium voltage-gated channel, shaker-related subfamily, member 2)
- Lin28a (lin-28 homolog A)
- Lrp1b (low density lipoprotein-related protein 1B)
- Map4k4 (mitogen-activated protein kinase kinase kinase kinase 4)
- Mapre1 (microtubule-associated protein, RP/EB family, member 1)
- Mark3 (MAP/microtubule affinity regulating kinase 3)
- Med15 (mediator complex subunit 15)
- Mtmr9 (myotubularin related protein 9)
- Myb (Myb proto-oncogene, transcription factor)
- Myo10 (myosin X)
- Naa25 (N(alpha)-acetyltransferase 25, NatB auxiliary subunit)
- Nfia (nuclear factor I/A)
- Nipa2 (non imprinted in Prader-Willi/Angelman syndrome 2 homolog (human))
- Otx2 (orthodenticle homeobox 2)
- Pcgf5 (polycomb group ring finger 5)
- Pcnx1 (pecanex 1)
- Pde4b (phosphodiesterase 4B, cAMP specific)
- Ppfia2 (protein tyrosine phosphatase, receptor type, f polypeptide (PTPRF), interacting protein (liprin), alpha 2)
- Prkab1 (protein kinase, AMP-activated, beta 1 non-catalytic subunit)
- Prpf40a (pre-mRNA processing factor 40A)
- Ptbp2 (polypyrimidine tract binding protein 2)
- Pten (phosphatase and tensin homolog)
- Ptgr3 (prostaglandin reductase 3)
- Qser1 (glutamine and serine rich 1)
- Rab10 (RAB10, member RAS oncogene family)
- Rab12 (RAB12, member RAS oncogene family)
- Rarb (retinoic acid receptor, beta)
- Rnf11 (ring finger protein 11)
- Rnf41 (ring finger protein 41)
- Ro60 (Ro60, Y RNA binding protein)
- Rragd (Ras-related GTP binding D)
- Scn3a (sodium channel, voltage-gated, type III, alpha)
- Sdccag8 (serologically defined colon cancer antigen 8)
- Setd7 (SET domain containing (lysine methyltransferase) 7)
- Sh3bp5 (SH3-domain binding protein 5 (BTK-associated))
- Slc10a3 (solute carrier family 10 (sodium/bile acid cotransporter family), member 3)
- Slc39a10 (solute carrier family 39 (zinc transporter), member 10)
- Spred1 (sprouty protein with EVH-1 domain 1, related sequence)
- Spryd3 (SPRY domain containing 3)
- Srsf2 (serine and arginine-rich splicing factor 2)
- Stt3b (STT3, subunit of the oligosaccharyltransferase complex, homolog B (S. cerevisiae))
- Stx7 (syntaxin 7)
- Tacc2 (transforming, acidic coiled-coil containing protein 2)
- Tgfbr1 (transforming growth factor, beta receptor I)
- Tob2 (transducer of ERBB2, 2)
- Tram1 (translocating chain-associating membrane protein 1)
- Tshz1 (teashirt zinc finger family member 1)
- Tspan3 (tetraspanin 3)
- Ttc9 (tetratricopeptide repeat domain 9)
- Usp47 (ubiquitin specific peptidase 47)
- Zc3h12c (zinc finger CCCH type containing 12C)
- Zeb1 (zinc finger E-box binding homeobox 1)
- Zfand5 (zinc finger, AN1-type domain 5)

Predicted targets whose best site is 7mer-m8 (502):
Sub1, Sox4, Itga9, Ccna2, Sfmbt1, Smurf2, Erc1, Suv39h1, Fxr1, Robo2, Rrp12, Ppp6r2, Cltc, Birc6, Kctd20, Il25, Orai3, Rnpepl1, Fam43a, Ankrd28, Txnip, Lzic, Fubp1, Arx, Dpysl2,
Acsl4, Rbm15, Ino80, Prr14l, Ptchd4, Klhl20, R3hdm1, Zfp282, Jakmip1, Socs2, Ppp1r2, Caprin2, Rc3h2, S1pr1, Myt1l, Zfp91, Arap2, Bmpr1b, Vsig10, Nhlh2, Mpped2, Klhdc8a, Ralbp1, Tom1l2, Brwd1,
Atf7ip, Mtln, Nox4, Baz2a, Uxs1, Nr2c2ap, Ulk3, Csnk2a1, Casd1, Igf2bp1, Tbc1d12, Nek9, Erbin, Tnrc6a, Smim12, Pgm2l1, Acvr1c, Bmpr2, Mbnl1, Smad4, Slc24a2, Pip4p2, Znrf1, Tenm1, Slc35f3,
Prdm15, Arhgef37, Cnot6, Gatad2b, Rapgef4, Nol4, Kmt5b, Zbtb44, B4galt5, Edc3, Socs6, Ubc, Rtn1, Sik1, Dennd4c, Nfib, Abcb7, Aak1, Ube2d1, Sirt7, Gpd2, Vps37b, Pxdn, Cblb, Mib1,
Mier1, Jcad, Mapk10, Nbea, Sulf1, Slc8a1, Ereg, Marchf2, Ankib1, Wdr1, Barhl2, Psd3, Rtca, Nbeal1, Stam, Tnf, Wnt1, Smad2, Habp4, E2f2, Arrdc3, Samtor, Rbfox2, Tanc2, Wdfy3,
Tent5b, Rab5b, N4bp1, Csf1, Memo1, Rnf145, Brwd3, Otud4, Med12l, Rxfp2, Sox5, Ttyh3, Ptgfrn, Garem1, Mier3, Zfp365, Miga1, Dnajc16, Mdga2, Ago3, Prr5l, Taf4b, Ankrd13c, Snip1, Pals2,
Trp53inp1, Cluh, Cnot7, Hoxa5, Psd, Atf7, Cul3, Jmy, Btaf1, Tspyl2, St8sia3, Jam2, Eps15, Epc2, Tmem50b, Akap1, Gm527, Mapre3, Mtmr12, Arhgap35, Lrp6, Nckap5, Mtcl1, E2f7, Fbxo48,
Abhd3, Btbd3, Gca, Hipk3, Lnpep, Adcy2, Phaf1, Sp1, Creb1, C1galt1, Pdgfra, Wee1, Shank2, Rnf2, L3mbtl3, Ubn2, Chic1, Gpr137c, Ago1, Taok1, Stard13, Hoxa3, Ppp1r9a, Kdm2a, Stx6,
Tbl1xr1, Abca1, Etnk1, Miga2, Slitrk2, Prkd3, Atp6v1b2, Hadha, Tmem151b, Kcnq2, Dnal1, M6pr, Lrig1, Lrrtm2, Gpcpd1, Slitrk5, Pxk, Gm9923, Zeb2, Grin2a, Ugt8a, Hlf, Zfp217, Trim37, Tmem63b,
Nptx1, Lysmd3, Prkaa1, Asxl3, Rbbp8, Ptpn14, Piga, Zfp784, Wdr54, Myh14, Zfyve26, Skp1, Plcb1, Phf3, Rorb, Ppp6r1, Spry4, Rasd1, Srsf7, Mtf1, Usp33, Gm4353, Tcf4, Map3k14, Acer2,
Snx5, Tspoap1, Cds1, Tnpo1, Atg16l1, Selenoi, Zfp652, Macir, Zfp367, Tgoln1, Trim3, Nhs, Tvp23a, Chd9, Scube3, Nptn, Slc12a7, Smad5, Tardbp, Esr1, Map7, Tgfbr2, Skida1, Gap43, Limd2,
Ddx39a, Hoxb3, Neurod1, Nova1, Yy1, Chrm2, Fstl5, Elk3, Gda, Gadd45a, Fzd6, Lrp4, Grb10, Adam23, Ptprm, Inhbb, Btbd7, Col19a1, Fmr1, Maml1, Erbb4, Mbnl3, Tbcel, Mllt10, B230219D22Rik,
Hoxb2, Dicer1, Fibin, Mlec, Plekhg5, Tnrc6b, Zfp711, Lrch1, Atrn, Pde3a, Ephb4, Arhgap12, Tnfrsf1b, Trps1, Pip4p1, Rab9b, Nrp1, Tpp1, Cfl2, Cnr1, Fam20b, Ythdf2, Tgif1, Dynll2, Tent2,
Lrch2, Emx2, Adamts18, Mex3d, Map4, Lypd6b, Cenpo, Cpeb4, Ube4b, Arid4b, Npepl1, Lrp2, Wnk3, Csnk1g1, Slc24a3, Fastk, Tex261, Noct, Itpripl2, Hecw2, Zfpm2, Vcf1, Nrarp, Ccdc88a, Tmem9b,
Rmnd5a, Heg1, Klf13, Usp32, Htr1b, Heca, Apcdd1, Hivep1, Rasgrp4, Foxf2, Zfc3h1, Rnf38, Prune2, Pafah1b1, Arhgef12, Pea15a, Tcea1, Lyl1, Rasgrf2, Kit, Fign, Ndel1, Rpa2, Naa50, Ugcg,
Rbm33, Nhsl2, Cmpk1, Csrp2, Arhgap1, Rprd2, Scrt1, Pogz, Alx4, Robo1, Ark2c, Slf2, Bach2, Prnp, Camta1, Itpk1, Zfp704, Dcp2, Tesk2, Smoc2, Mafb, Lclat1, Rasgef1a, Kcnk10, Efnb2,
Plaa, Ankrd12, Ubxn2b, Itpr1, Spty2d1, Asxl2, Kcnj10, Bcl2l11, Map3k12, Ncoa1, Clock, Wdfy4, Kmt2a, Meox2, Tax1bp1, Slc17a7, Gnpnat1, Sash1, Naa30, Mfsd6, Fbxo28, Blcap, Cnih1, Neurog1, Mdfic,
Canx, Prkg1, Slc25a44, Rab14, Rnf216, Abcc4, Pak6, Mfap3l, Dip2a, Creb5, Ppp6r3, Taf4, Tnrc6c, Eogt, Akap7, Atg14, Runx1t1, Syncrip, Szrd1, Snx27, Tor1aip2, Phactr2, Taf1d, Cep120, Wdr47,
Sall3, Gpatch8, Nfic, Cyld, Slc6a5, Dnajb9, Ero1b, Zbtb18, Snph, Tfcp2l1, Ptp4a1, Ddhd2, Ccdc85a, Cpeb1, Ube2d3, Cdc14a, Sos2, Osbpl6, Relch, Mapk1, Dcun1d3, Rybp, Frmd6, Timp2, Tdrd7,
Btf3l4, Bhlhe41, Map3k9, Ucp3, Nup35, Agfg1, Zfyve9, Phf20, Pou3f2, Arhgap21, Lsm11, Dnm2, Ldaf1, Dcbld2, Larp4, Myt1, Arfip1, Mapk8, Stox2, Fsd1l, Nus1, Dennd10, Wasl, Smoc1, Ubap2l,
Usp48, Tet3

Predicted targets whose best site is 8mer (209):
St18, Tmem170b, Adam12, Mat2b, Dsel, Btg1, Fut9, Ppp2r5e, Chst1, Hnrnpr, Calm2, Ccdc126, Lsmem1, Kcna4, Lonrf3, Lgalsl, Sdc4, Ulk2, Nrbf2, Zfp800, Ubxn7, Zbtb20, Rccd1, Zfp609, Ubl3,
Spock1, Kmt2c, Ipcef1, G3bp2, Mb21d2, Smarcd2, Abcg1, Mob3b, Jarid2, Ccny, Lcor, Dock3, Zbtb7b, Sel1l3, Bptf, Hprt1, Cdv3, Tapt1, Lrp8, Zfp113, Nalf2, Nacc2, Lratd1, Zbtb4, Hivep2,
Npat, Hoxb1, Mphosph9, Spen, Spart, St8sia5, Mllt6, Tlcd3a, Snx2, Thsd7a, Impdh1, Ddx6, Acbd5, Cdc73, Cd69, Cntnap5a, Sgcb, Ptprg, Npnt, Lmln, Mecp2, Nectin3, Hnrnpd, Daam1, Atxn1,
Sv2c, Rap2c, Acvr1, Zfp275, Mybl1, Ralgps2, Pan3, Rfx7, Ak4, Pmepa1, Rai2, Spire1, Zkscan8, Sbno1, Zic5, Slc44a1, Ikzf4, Bahd1, Thop1, Dgke, Pura, Cbfb, Fam53b, Slc9a2, Cdk19,
Gja1, Hrk, Peli1, Adcy1, Klf3, Acvr2a, Itgb8, Tsc1, C1ql1, Acsl1, Mid1ip1, Fosl2, Elmod1, Inhba, Ago4, Msantd3, Wnt2b, Exoc5, Acbd3, Klf7, Tyw2, Trim2, Appl1, Rab5a, Csmd1,
Tbc1d8, Pik3cb, Hs3st5, Pex5l, Clcn3, Scml4, Slmap, Vgll4, Zfta, Kalrn, Rab30, Wnk1, Pik3ip1, Pou4f1, Golt1b, Lrp12, Slc25a32, Nap1l3, Gga3, Phf12, Ube2d2a, Cep170, Uba3, Mon2, Clcn5,
Eda, Dll1, Mdm4, Cntnap5c, Klhl15, Hipk2, Insyn2b, Irf1, Vps37a, Psap, Tgfb2, Togaram1, Ankrd52, Zbtb35, Enpp5, Sh3d19, Mbd2, Dgkh, Sphk2, Mctp1, Zcchc14, Gfod1, Mmgt1, Pparg, Socs5,
Clip1, Tmem165, Ago2, Stim2, Spopl, Lonrf1, Snap25, Runx3, Zbtb7a, Dennd1a, Ston2, Ar, Spata2, Zscan25, Atp11a, Sybu, Maf, Usp13, Unc13a, Nr3c2, Diaph3, Purg, Cert1, Kbtbd8, Chmp3,
Jade1, Nudt10, Otud3, Slain1, Stimate, Sowahb, Endod1, Zmat3, Ldlrad4

microRNA family: miR-130-3p/301-3p
